# larval walking behavior

Organism: Drosophila melanogaster
Source: Gene Ontology annotations
Aspect: biological process
Evidence codes: IMP mutant phenotype

The behavior of a larval organism relating to the progression of that organism along the ground by the process of lifting and setting down each leg.

Genes annotated directly (1):
- lov (jim lovell): involved in, IMP PMID:23620738

Identifier: GO:0008346
Synonyms: larval walking behaviour
Parent terms: is a larval locomotory behavior; is a walking behavior
